ZNF540 (zinc finger protein 540)
Homo sapiens, ChEA3 tissue library, retina

Content: genes co-expressed with the factor in samples of this tissue

Co-expressed genes (300):
CLCN4, ABCA4, PROM1, RNF170, CRX, TPD52, UNC119, CPLX4, HOOK1, CACNA1F, ZNF875, ELOVL4, DLG4, LRIT3, CPE, RPGRIP1, CACNB2, SYP, CABP5, YPEL2, PRPH2, ACSL6, TTC3P1, CNNM4, RP1,
GPRASP1, CADM2, GNB5, SV2B, CACNA2D4, ZNF432, CCSAP, KRT222, AIPL1, LHFPL3, SCAPER, MAP7, GPR160, LRRC39, BBS7, TULP1, PCMTD2, TMX4, LNP1, ZNF844, ANO2, GUCY2D, KCNV2, PDE4DIP, STX3,
WI2-1896O14.1, FRMPD1, NRL, UBL3, PDE6B, SEPTIN4, KCTD7, ZNF780B, FRMPD2, CCDC146, IMPG2, TDRD7, TMEM237, NKIRAS1, AC025335.1, SYT1, UNC13B, PAIP2B, PLCXD2, MPP4, LRIT2, RORA, IMPG1, GRAMD1B, PPP2R2B,
MOAP1, MTMR7, HERC3, SAMD7, RS1, TERF2IP, SYT9, ELMOD1, IFT88, PDZPH1P, GUCA1B, EZH1, WDR17, ZNF880, NAP1L2, PLA2G4C, PHLPP2, CNKSR2, TUB, NAPB, EPB41L2, TSPAN3, GUCA1A, GPATCH11, TLCD5,
FABP12, AP3M2, DNAJC6, SVOP, GET1, NDRG3, RAX2, KIFAP3, KLHL8, ADCY1, CAMSAP1, ATP6V1B2, PDE6C, VPS37A, MAK, CNGB1, RAB18, ANKRD12, TTBK2, BBS4, MTUS1, ARL13B, WDR20, NDUFA5, ZNF791,
FAM169A, MAP2, ROM1, SLC12A5, TIGD4, OXR1, WDR47, ARHGEF9, GAD1, ABCG1, CYTH1, RIMS2, FMN1, PCARE, CPEB3, SPTBN5, DISC1, GPR137B, DGKE, MYNN, JAK2, ACBD5, PRKACB, HIPK1, GNAT2,
NSF, CBX7, PDE6A, ZNF569, CHN2, GABARAPL1, USH2A, CNGA1, RAPGEF4, CDKL2, EFR3A, PSD, NECAP1, EPB41L5, SERPINI1, ZNF181, DOK6, PDE6D, DIRAS2, PNMA8A, SAXO6, CYB5D1, DOC2B, LGALSL, CEP112,
GNB1, FAIM, RALGAPA1, TRPV1, PLCH2, DRC3, MYO3B, DDB1, ZPBP, LRIT1, PRCD, RASSF2, KIF21A, MAP3K1, BBS9, TDH, CADM1, KCNB1, SERF1B, NR2E3, GNGT1, RASGRF2, SSX2IP, GABRR2, SNAP25,
TJP2, FSTL5, SLC4A10, EGF, SAMD15, RBM11, NXNL1, RHPN2, SYNGR1, PTPN13, TMEM215, KAT2B, SEC24B, SHROOM2, AMPH, KCNJ14, PCDH15, SLC6A6, CFAP47, PLCD4, DDC, GPM6B, DENND4A, NEURL1, ZDHHC2,
ALDOC, WIF1, ADD1, IGSF11, RD3L, IFT46, EXOC6, SCAMP5, GUCA1C, ATP8A2, RP1L1, FAM149A, BBS12, RP11-795F19.5, TTC39C, NKAPL, GRK7, TMED8, SEC62, C18orf32, GABRG1, MEF2C, ARHGAP42, WASF3, RGS9,
MREG, SYNJ1, LYST, CLCN3, SYNPR, CLUL1, PCDHAC2, SFMBT2, DNM3, DENND5B, CC2D2A, ELSPBP1, ENO2, GNAT1, CDS1, THSD7B, ARFGEF1, MAOA, GABRB3, TRAPPC8, TMEM196, FBXL17, PKIB, CARTPT, LRRC8B,
ARR3, PPM1B, ZNF30, HPCAL4, WDR7, HS3ST3B1, JPH3, AKTIP, SERINC4, FSCN2, AMIGO1, SERF1A, DPF3, HECTD1, SIPA1L2, ESRRG, PIGH, RP5-1187M17.10, CA2, HLF, ATF7IP2, KCNA5, SLC1A2, GUCY2F, PPM1E
